Organism: Drosophila melanogaster
Source: FlyBase gene groups

Microtubule motors (MMOT) (37):
btv, cana, CG3339, cmet, cos, Dhc1, Dhc16F, Dhc36C, Dhc62B, Dhc64C, Dhc93AB, Dhc98D, Dnah3, Khc, Khc-73, Kif19A, Kif3C, kl-2, kl-3, kl-5, Klp10A, Klp31E, Klp3A, Klp54D, Klp59C,
Klp59D, Klp61F, Klp64D, Klp67A, Klp68D, Klp98A, ncd, neb, nod, pav, sub, unc-104

Microtubule severing atpases (MSATPASE) (5):
spas Fign CG10793 Kat60 kat-60L1

Myosin motors (MYO-M) (12):
ck, didum, jar, Mhc, Myo10A, Myo28B1, Myo31DF, Myo61F, Myo81F, Myo95E, ninaC, zip

Proteasome regulatory particle atpases (RPT) (9):
- Rpt6R (Regulatory particle triple-A ATPase 6-related)
- Rpt4 (Regulatory particle triple-A ATPase 4)
- Rpt3R (Regulatory particle triple-A ATPase 3-related)
- Rpt6 (Regulatory particle triple-A ATPase 6)
- Rpt2 (Regulatory particle triple-A ATPase 2)
- Rpt3 (Regulatory particle triple-A ATPase 3)
- Rpt5 (Regulatory particle triple-A ATPase 5)
- Rpt1 (Regulatory particle triple-A ATPase 1)
- Rpt4R (Regulatory particle triple-A ATPase 4-related)

Gene group: Polypeptide conformation isomerases (PCISO)
Identifier: FBgg0001731
Parent terms: subgroup of Macromolecular conformation isomerases (MCISO)
Child terms with annotated genes: Microtubule motors (MMOT) (37); Microtubule severing atpases (MSATPASE) (5); Myosin motors (MYO-M) (12); Proteasome regulatory particle atpases (RPT) (9)
